URMC-099
Homo sapiens, DGIdb

Targets (9):
- CDKL2 (cyclin dependent kinase like 2): inhibitor; GuideToPharmacology
- DAPK3 (death associated protein kinase 3): inhibitor; GuideToPharmacology
- FLT3 (fms related receptor tyrosine kinase 3): inhibitor; GuideToPharmacology
- LRRK2 (leucine rich repeat kinase 2): inhibitor; GuideToPharmacology
- MAP3K10 (mitogen-activated protein kinase kinase kinase 10): inhibitor; GuideToPharmacology
- MAP3K11 (mitogen-activated protein kinase kinase kinase 11): inhibitor; GuideToPharmacology
- MAP3K2 (mitogen-activated protein kinase kinase kinase 2): inhibitor; GuideToPharmacology
- MAP3K9 (mitogen-activated protein kinase kinase kinase 9): inhibitor; GuideToPharmacology
- SRPK2 (SRSF protein kinase 2): inhibitor; GuideToPharmacology
